Organism: Drosophila melanogaster
Source: Alliance of Genome Resources disease annotations
Evidence codes: IEA electronic annotation

Associated genes (2):
- Med (Medea): implicated via orthology, IEA based on SMAD4 (Hsa)
- Pcmt (Protein-L-isoaspartate (D-aspartate) O-methyltransferase): marker via orthology, IEA based on Pcmt1 (Rno)

Further genes annotated to more specific terms (213):
Eph, zip, Mhc, spo, CanA1, N, Stim, bt, 5-HT2B, CLIP-190, InR, Mks1, Cirl, Spn28Dc, ph-d, CG17036, nec, Atg6, CalpB, Klf15, kuz, for, CG3803, Scox, RfC3,
Spn88Ea, Sec10, Ance-2, E(z), Orai, Ca-beta, LpR1, Snmp2, dpp, flr, Spn88Eb, Hsp60D, Hsp60B, CG3764, eIF4H2, Timp, Su(H), Ance, mid, Spn43Aa, Act5C, Act88F, Lam, Hsp60C, ND-B14.5A,
sxc, Spn28B, Pvr, babo, ATP7, Spn38F, CG11035, Spn31A, Drice, bves, Snmp1, Ho, Ser, Act87E, Mlc-c, Decay, Eno, Mrtf, Dhc1, mfas, CG42376, Spn28F, Spn28Db, Hey, shu,
Mlc1, CtsL4, MnM, Ance-3, CalpA, Ance-4, CG7497, Ahcy, jp, Octbeta2R, nonA-l, Hira, CG18528, ush, Act79B, CG7560, fw, wupA, Vinc, Mlp84B, NFAT, sqh, H15, RNaseZ, Cam,
cher, Lamp1, Tm1, csw, Acer, LIMK1, Cyt-b5-r, Src42A, Act42A, Spn53F, nonA, Sod2, jar, Tm2, CG32281, Nos, Dip-C, CG13018, CG10903, CtsL1, Hr96, Kul, Takl1, phtm, Cyp4d8,
Ca-alpha1D, kto, Octbeta3R, CG3862, Ant2, kdn, Bhmt, Ts, Mlc2, Best1, CG14740, Cyp305a1, hth, kl-3, Ras85D, HDAC4, bsk, LamC, Spn28Da, ss, RfC4, Spn27A, EcR, CG14882, Arp53D,
Nsun5, if, sesB, Fhos, spok, Lztr1, Mmp2, Act57B, SdhD, sr, mus81, ND-49, dlg1, Ccn, Ance-5, SNF4Agamma, CanA-14F, ND-B14.5AL, fz3, Hsp60A, eIF4H1, CG14694, Egm, CG13950, ND-49L,
CG10621, up, mbc, Spn42Dd, loh, Ptp61F, Spn55B, pnr, Tak1, Spn47C, COX6B, Cyp303a1, Best3, Cyp304a1, Dcp-1, ph-p, Snoo, put, Egfr, pug, raskol, org-1, tin, CG7423, Corin,
Smox, CG31268, bigmax, Dad, CG6574, ORMDL, Pp2B-14D, LpR2, Jarid2, CG8545, Tace, CG31715, Sp1

Disease: aortic disease
An artery disease that is characterized by degeneration of the cells composing the aortic wall.
Identifier: DOID:520
Synonyms: aortic diseases; aortic disorder; Aortopathy; disorder of the aorta; Familial Aortopathy
Parent terms: is a artery disease
Child terms with annotated genes: aortic dissection (6); aortic atherosclerosis (6); Marfan syndrome (11); aortic aneurysm (48); aortic valve disease (145); Aortic Arch Syndromes (1); Overriding Aorta (20)
